Gene set: GOBP_REGULATION_OF_B_CELL_ACTIVATION
Species: Homo sapiens
Database: MSigDB 2026.2.Hs, GO biological process
Description: regulation of B cell activation
Exact source: GO:0050864

Members (106):
AKIRIN2, TNFSF13, BANK1, CD81, TNFRSF13B, EPHB2, CD27, TNFAIP3, FCRL3, SPI1, TNFSF13B, IKZF3, TP53BP1, TIRAP, GPR183, SH3KBP1, INHA, CLCF1, IL12A, ZFP36L1, TFRC, KMT5C, IL27RA, ATM, BTK,
MSH2, RC3H1, MEF2C, EBI3, CHRNB2, SHLD3, LAPTM5, ZFP36L2, CD19, IL10, AHR, TYROBP, IL6, CR1, MAD2L2, BMI1, IL4I1, BCL2, IL12RB2, PTPRC, FCGR2B, MIR185, TCF3, NFAM1, MIF,
CD300A, TNFRSF21, SFRP1, TGFB1, SUPT6H, BTLA, PPP2R3C, PARP3, KMT5B, IRS2, TNFSF4, IL21, MMP14, PAXIP1, MZB1, IL4, NCKAP1L, INPP5D, CTLA4, NFATC2, SAMSN1, SHLD2, XBP1, IL5, TNFRSF14,
DDRGK1, TLR9, VAV3, HMCES, CD320, IL2, PCID2, TNFRSF4, TNIP2, PRLR, CD38, MNDA, SLAMF8, CD22, CD74, THEMIS2, CDKN2A, INHBA, IL13, SYK, IL7, NOD2, SASH3, ID2, PMS2,
FOXJ1, MLH1, SLC15A4, TNFRSF13C, RIF1, SHLD1
